Organism: Danio rerio
Source: Alliance of Genome Resources disease annotations
Evidence codes: IEA electronic annotation

Associated genes (10):
- mhc1zja (major histocompatibility complex class I ZJA): implicated via orthology, IEA based on HFE (Hsa)
- bmp2b (bone morphogenetic protein 2b): implicated via orthology, IEA based on BMP2 (Hsa)
- mhc1zba (major histocompatibility complex class I ZBA): implicated via orthology, IEA based on HFE (Hsa)
- mhc1zca (major histocompatibility complex class I ZCA): implicated via orthology, IEA based on HFE (Hsa)
- mhc1zda (major histocompatibility complex class I ZDA): implicated via orthology, IEA based on HFE (Hsa)
- mhc1zfa (major histocompatibility complex class I ZFA): implicated via orthology, IEA based on HFE (Hsa)
- mhc1uba (major histocompatibility complex class I UBA): implicated via orthology, IEA based on HFE (Hsa), Hfe (Mmu)
- mhc1uma (major histocompatibility complex class I UMA): implicated via orthology, IEA based on HFE (Hsa)
- mhc1zea (major histocompatibility complex class I ZEA): implicated via orthology, IEA based on HFE (Hsa)
- bmp2a (bone morphogenetic protein 2a): implicated via orthology, IEA based on BMP2 (Hsa)

Disease: hemochromatosis type 1
A hemochromatosis that has material basis in homozygous or compound heterozygous mutation in the HFE gene on chromosome 6p22.
Identifier: DOID:0111029
Synonyms: hereditary hemochromatosis type 1; HFE1; HFE-RELATED CONDITION; symptomatic form of classic hemochromatosis; symptomatic form of hemochromatosis type 1; symptomatic form of HFE-related hereditary hemochromatosis
Parent terms: is a hemochromatosis
